Organism: Homo sapiens
Source: Enrichr library Rummagene kinases
Set type: gene sets mined from supplementary tables of open-access papers
Resource: https://rummagene.com/

Genes (29):
- RAD51 (RAD51 recombinase)
- SF3B1 (splicing factor 3b subunit 1)
- PRKDC (protein kinase, DNA-activated, catalytic subunit)
- RAD50 (RAD50 double strand break repair protein)
- PRDM1 (PR/SET domain 1)
- PRKAR1A (protein kinase cAMP-dependent type I regulatory subunit alpha)
- SMARCB1 (SWI/SNF related BAF chromatin remodeling complex subunit B1)
- RPTOR (regulatory associated protein of MTOR complex 1)
- SETD2 (SET domain containing 2, histone lysine methyltransferase)
- RAF1 (Raf-1 proto-oncogene, serine/threonine kinase)
- SMARCA4 (SWI/SNF related BAF chromatin remodeling complex subunit ATPase 4)
- RNF43 (ring finger protein 43)
- PIK3CA (phosphatidylinositol-4,5-bisphosphate 3-kinase catalytic subunit alpha)
- SMAD4 (SMAD family member 4)
- SMAD2 (SMAD family member 2)
- PDGFRB (platelet derived growth factor receptor beta)
- RET (ret proto-oncogene)
- RARA (retinoic acid receptor alpha)
- PTEN (phosphatase and tensin homolog)
- RB1 (RB transcriptional corepressor 1)
- PTCH1 (patched 1)
- RUNX1 (RUNX family transcription factor 1)
- RICTOR (RPTOR independent companion of MTOR complex 2)
- PIK3CG (phosphatidylinositol-4,5-bisphosphate 3-kinase catalytic subunit gamma)
- PDK1 (pyruvate dehydrogenase kinase 1)
- PIK3R1 (phosphoinositide-3-kinase regulatory subunit 1)
- PPP2R1A (protein phosphatase 2 scaffold subunit Aalpha)
- PRKCI (protein kinase C iota)
- PTPN11 (protein tyrosine phosphatase non-receptor type 11)

Set: PMC5593157-supp Mcs.A000778 Supplemental Table1.xlsx-236 Genes Coding exons-PDGFRA PDGFRA
Study: PMC5593157
